Organism: Homo sapiens
Source: miEAA, miRTarBase mature

microRNAs (1):
- hsa-miR-335-5p

microRNA set: HEATR9
